Organism: Drosophila melanogaster
Source: Gene Ontology annotations
Aspect: cellular component
Evidence codes: IBA biological aspect of ancestor; IDA direct assay; IPI physical interaction; ISS sequence or structural similarity

Genes annotated directly (6):
- Vps8 (Vacuolar protein sorting 8): part of, IDA PMID:27253064; IPI PMID:27253064; IBA; ISS PMID:23351085
- Vps33B (Vacuolar protein sorting 33B): part of, IBA; ISS PMID:23351085
- Vps16B (Vacuolar protein sorting 16B): part of, ISS PMID:23351085
- dor (deep orange): part of, IDA PMID:27253064; IPI PMID:27253064; ISS PMID:23351085
- car (carnation): part of, IDA PMID:27253064; IPI PMID:27253064; IBA; ISS PMID:23351085
- Vps16A (Vacuolar protein sorting 16A): part of, IDA PMID:27253064; IPI PMID:27253064; ISS PMID:23351085

GO term: CORVET complex
A multimeric protein complex that acts as an endosomal tethering complex (CORVET = class C core vacuole/endosome tethering) by cooperating with Rab GTPases to capture endosomal vesicles and trap them prior to the action of SNAREs; the complex is involved in endo-lysosomal biogenesis and required for transport between endosome and vacuole. The Saccharomyces cerevisiae complex contains Vps8p, Vps3p, Pep5p, Vps16p, Pep3p, and Vps33p.
Identifier: GO:0033263
Parent terms: is a vesicle tethering complex; part of endosome
